# proteasome regulatory particle

Organism: Candida parapsilosis CDC317
Source: Gene Ontology annotations
Aspect: cellular component
Evidence codes: IEA electronic annotation

A multisubunit complex, which caps one or both ends of the proteasome core complex. This complex recognizes and unfolds ubiquitinated proteins, and translocates them to the proteasome core complex.

Genes annotated directly (3):
- CPAR2_806460 (proteasome regulatory particle lid subunit): part of, IEA
- RPN8 (proteasome regulatory particle lid subunit): part of, IEA
- RPT2 (proteasome regulatory particle base subunit): part of, IEA

Further genes annotated to more specific terms (1):
- RPN10 (proteasome regulatory particle base subunit)

Identifier: GO:0005838
Synonyms: PA700-dependent proteasome activator
Parent terms: is a protein-containing complex; part of proteasome accessory complex
Child terms with annotated genes: proteasome regulatory particle, lid subcomplex (1)
